Compounds and their targets, DrugCentral
Organism: Vibrio proteolyticus

oxyquinoline: Bacterial leucyl aminopeptidase (Q01693; pKi 6.8; enzyme)
ubenimex: Bacterial leucyl aminopeptidase (Q01693; pKi 8.8; enzyme)
